# embryonic/larval spiracle

Organism: Drosophila melanogaster
Source: Alliance of Genome Resources curated wild-type expression

Spiracle of the embryo or larva. In the latter, there are 10 pairs of spiracles, but only the most posterior is functional at all larval instars. The anterior spiracle becomes functional at the second larval stage.

Genes expressed here (5):
- Fas2 (Fasciclin 2): (embryonic stage, immunohistochemistry) PMID:1913818
- Oamb (Octopamine receptor in mushroom bodies): (third instar larval stage, in situ reporter) PMID:25743690
- Fas1 (Fasciclin 1): (embryonic stage, immunohistochemistry) PMID:1638985
- abd-A (abdominal A): (embryonic stage 12, immunohistochemistry) PMID:1979297
- Syn1 (Syntrophin-like 1): (embryonic stage 16, RNA in situ) PMID:15161095

Further genes annotated to more specific terms (293):
Sarm, RhoGEF64C, RhoGAP19D, Ect3, CG9747, CG6055, esg, Ama, eyg, rols, elB, CG6051, CG14866, Pgant1, CG34232, CG32137, Alp9, ITP, LManVI, larp, CG8172, Lip1, ems, salm, CG13506,
Picot, CG17124, Rpt2, Ddc, dsx, l(2)A1-2-12, CG11370, NK7.1, CG7080, Nrg, Pgant35A, CG8303, crc, Cpr62Bc, CG6928, CG11409, Cpr51A, L, Osi9, spz5, CG31344, sgg, CG12746, CG8654, kraken,
for, ChLD3, Ser, MESR3, scb, CG4678, Cda4, edl, Xrp1, tal-1A, pip, Map205, ftz-f1, daw, Est17, Fur1, EndoU, CG12075, CG6847, Toll-7, CG4036, kmr, TTLL15, rhi, qtc,
CG42268, RnrL, Muc18B, 18w, MsrA, ich, CG17919, LamC, CG14960, Atet, Cad74A, CG13640, Spn88Ea, Fatp3, CG7724, CG8568, Nrt, CG10345, mtg, Kal1, BicD, tgo, CG13631, emp, RnrS,
rgr, UK114, CG13893, Btk, Spn100A, obst-A, aus, boi, rho, Cyp49a1, Aldh-III, Kr, CG4666, cysu, CG16786, dsb, CG14356, Pkn, CG32170, e, hoka, CG8001, Inx2, CG2157, Psa,
dsx-c73A, CG9717, nrv2, CG9691, CG1441, CG15269, CG14636, Abd-B, sls, CG16798, CG42709, Osi12, CG16820, mas, Oct-TyrR, tkv, grn, ct, Fatp1, Snmp2, nrv1, Cadps, CG9689, CG31036, Dus2,
nau, CG17786, CG7432, Cpr65Av, Pka-C1, CG9372, dyl, hebe, Cad96Cb, lolal, CG30427, klu, grh, CG10348, CG31321, Gld, Vajk4, CG7567, CG13049, sano, Hexo1, pot, nyo, CG43980, Hr39,
Wdr62, Antp, CG4702, CG12268, emb, RpL3, CG31145, aos, trh, CG17271, TwdlT, CG2150, CG5618, Egm, CG17600, stich1, CG33111, Agps, Mp, CG13705, Np, CG34375, Jupiter, Mmp1, CG17572,
Cerk, CG8026, vir-1, E5, Mur18B, Cht2, CG31523, dmt, Poxn, smash, CG42331, Mkp3, CG10657, Spec2, ken, tal-AA, toto, fng, CG5002, boly, ImpL2, Cad88C, bon, Pgant5, bab1,
puml, CG17646, CG14569, bbg, vri, Lmpt, Agpat3, CG12206, Ctns, CG14598, MFS9, qsm, dpy, arm, CG3777, Cpr56F, l(3)E8-3-54, CG11275, tal-3A, pes, Pgant3, bmm, salr, Sur, CG11905,
CG10126, per, fus, CG13983, dpp, Hr3, Cpr97Eb, Egfr, Elovl7, CG13004, CG3630, Fatp2, Dif, fj, CG41520, slbo, CG7675, CG9171, ro, CG9876, sug, CG11380, Cpr49Ae, GlcAT-P, Tsp42Ee,
Eh, Ldh, Src42A, mld, mey, schlank, ds, blot, CG3376, tal-2A, CG32687, CG3328, Mad, toe, kcc, Osi15, Msp300, CG32302

Identifier: FBbt:00000406
Synonyms: larval spiracle
Parent terms: is a spiracle; part of larval tracheal system
Child terms with annotated genes: embryonic/larval anterior spiracle (31); embryonic/larval posterior spiracle (282)
